ATF6 (activating transcription factor 6)
Homo sapiens, TFLink, small-scale evidence

Targets (19):
- ATP2A2 (ATPase sarcoplasmic/endoplasmic reticulum Ca2+ transporting 2): inferred by curator [TRED, TRRUST]; PMID 17202159, 29087512, 11595740
- BGLAP (bone gamma-carboxyglutamate protein): inferred by curator [TRRUST]; PMID 22102412, 29087512
- CALR (calreticulin): inferred by curator [TFactS_via_DoRothea]; PMID 19659458, 22761861
- DDIT3 (DNA damage inducible transcript 3): chromatin immunoprecipitation assay, inferred by curator [GTRD, TRRUST]; PMID 29087512, 27924024, 17455323
- DNAJC3 (DnaJ heat shock protein family (Hsp40) member C3): inferred by curator [TRRUST]; PMID 12601012, 29087512
- HSP90B1 (heat shock protein 90 beta family member 1): chromatin immunoprecipitation assay, inferred by curator [GTRD, TFactS_via_DoRothea]; PMID 22761861, 27924024, 9837962
- HSPA5 (heat shock protein family A (Hsp70) member 5): chromatin immunoprecipitation assay, inferred by curator [GTRD, TRED, TRRUST]; PMID 12713871, 17202159, 29087512, 27924024
- KLRG1 (killer cell lectin like receptor G1): inferred by curator [TRRUST]; PMID 29087512, 18450959
- MAFA (MAF bZIP transcription factor A): inferred by curator [TRRUST]; PMID 29087512, 18450959
- NR0B2 (nuclear receptor subfamily 0 group B member 2): inferred by curator [TRRUST]; PMID 29087512, 18450959
- NUCB1 (nucleobindin 1): inferred by curator [TRRUST]; PMID 17686766, 29087512
- PDHX (pyruvate dehydrogenase complex component X): inferred by curator [TRRUST]; PMID 29087512, 18450959
- PDX1 (pancreatic and duodenal homeobox 1): inferred by curator [TRRUST]; PMID 29087512, 18450959
- RTN3 (reticulon 3): inferred by curator [TRRUST]; PMID 29087512, 17191123
- SEL1L (SEL1L adaptor subunit of SYVN1 ubiquitin ligase): inferred by curator [TFactS_via_DoRothea]; PMID 17967421, 22761861
- SRF (serum response factor): inferred by curator [TRED, TRRUST]; PMID 17202159, 29087512, 9271374
- STARD4 (StAR related lipid transfer domain containing 4): inferred by curator [TRRUST]; PMID 16579971, 29087512
- WBP1 (WW domain binding protein 1): chromatin immunoprecipitation assay, inferred by curator [GTRD, TRRUST]; PMID 29087512, 27924024, 21841196
- XBP1 (X-box binding protein 1): inferred by curator [TRED, TRRUST]; PMID 20003459, 17202159, 29087512, 24269637
